Organism: Homo sapiens
Source: Enrichr library Rummagene signatures
Set type: gene sets mined from supplementary tables of open-access papers
Resource: https://rummagene.com/

Labelled up (416):
GRM5, GJD4, IL20RA, SYT13, KLF2, SEMA7A, FZD10, SYNDIG1, NEURL2, DBNDD1, SEZ6L, TDRD5, DISP3, LRRN2, DAZL, MUC13, SAMD5, PTPN7, KCNQ3, SLC16A2, TNNT3, EGF, ATP10B, C1S, GALNT6,
PYROXD2, SCGN, EOMES, STMN2, CFAP52, IL1RAPL1, COL17A1, CA10, RTN4RL1, DTX4, PSCA, ADAMTS20, CFAP65, SOX8, TM6SF2, MID2, HAPLN2, SCEL, FRMPD3, KCNK3, VWA1, CRNN, CRYGN, TXK, NKD1,
NIM1K, SOX10, ITPR3, NEB, DAZ1, DNASE2, SACK1B, DMBX1, RFX8, WSCD2, RASGEF1C, IQSEC3, ADGRB1, MMP17, SSTR1, TFAP2B, STARD4, NFASC, ANKFN1, EPHA4, SLC28A3, PRSS35, LRIG1, RXRG, GALNT15,
CCDC180, CDH10, CNP, F7, ZPLD1, DAZ4, OLAH, IGSF9, FAM13C, NANOGP1, TG, AQP12A, NANOG, ZNF703, TBX6, DACT2, TRMT9B, ADGRB2, GRIA4, GYS2, TRPM3, MYRIP, REEP6, ITPK1, MATK,
RTN4R, MUSK, GAP43, CNGB1, MAP3K6, WNT7B, FOXG1, ATP1B4, TRARG1, ACOT12, NANOGP8, OTOR, SULT1C3, SYNDIG1L, DAZ2, CABP7, SELP, CTSZ, TMEM132B, AXDND1, TMC3, NHERF4, CA12, PRSS57, MGAT5B,
CSMD3, CDH7, STK32C, GAB3, NR5A2, STAC, SEMA6B, MAMDC2, ODF1, PNPLA2, TENT5D, RGS22, RBP4, FAT3, SLC4A5, FSD2, FMN2, ADAMTSL1, PADI1, RUNDC3A, ITGBL1, HBE1, MTTP, GLRB, TMCC2,
SLC27A6, AGR3, TAFA5, ABCA3, SLC12A3, ANGPTL4, ODAD2, NSUN7, CRYAB, SCARF1, MOXD1, DRP2, DAGLA, DRAXIN, MAPK8IP1, SLIT2, WDR72, GPR37L1, ELF3, KLF9, SLC22A16, BPIFB3, GABRR2, PTH, VIP,
PLCXD2, MLPH, FDFT1, PLXNA4, TRPV1, JAM2, CIB3, RBPJL, LTK, IFI30, COL9A1, HBG2, SPP1, NPHS2, HBG1, NTN3, AMZ1, PLP1, XAF1, CLCA2, ZIC3, SULT1C4, FAM180A, MSLN, RGR,
PADI3, APOH, ACAN, SPTLC3, GABRB3, DMRTB1, GAL3ST1, VWA5B2, TAFA1, PPFIA4, RPRML, LMX1A, CAPSL, HRH1, SYT16, SEC16B, TRPV2, CACNA2D3, BNC1, HNMT, PLAC8, KIAA1755, PPM1J, RSPO3, MC1R,
FHAD1, BICDL1, ZNF185, GPR151, AQP12B, CDH18, GREM2, RNF213, GJB1, PAX3, INSC, FGD4, GC, BRINP2, NRXN3, APC2, NRROS, KIFBP, HS3ST6, SLCO4A1, CHRNA9, MEGF9, PRDM12, KCNA4, GNAO1,
ST8SIA1, RAMP3, NPFFR2, BMP4, GRID2, TAL2, TNFRSF19, P2RY2, ANKRD22, RPH3A, COL15A1, HRH3, LINC02210-CRHR1, PTPN6, GDF10, DOCK8, COL9A3, GRIN2C, ACSL6, KIT, CAPN3, DAZ3, GBE1, CDH20, GABRA6,
ADGRG3, SLC14A2, KSR2, FABP7, SGIP1, PROCA1, SLC6A5, BCL2L14, DOCK3, NRAP, SPECC1, MLANA, OPRL1, NOG, PRSS56, EFNB2, MATN4, SLC1A3, FADS6, GPM6A, TEKT2, TNC, PSTPIP1, ERP27, MYLK,
RHOBTB3, AK9, ATP8A2, CDHR3, TRPV4, TRHR, ZIC1, RFX4, SVOPL, MARVELD3, GRM4, CAPS2, NTM, ABTB2, HTR7, COL8A1, CD83, SHC4, PPTC7, METRN, MATN1, CRACDL, KCNE4, SMPD3, MGST2,
PAQR7, OTOGL, KCNH1, DBX1, PTN, ZBBX, GPR157, NRCAM, SLCO2A1, NIPAL4, NR6A1, JADE2, LMX1B, PLK2, UBAP1L, ELFN2, LRATD2, MLC1, RAI1, GCG, NDST4, STAP1, GRIA3, AANAT, OTOF,
LMTK1, CNIH3, PPP2R2C, RANBP3L, ASS1, ST18, GFRA2, EDNRB, FAM163B, SYN3, VSX2, SLC35F4, TMC5, CAV3, SLC39A12, BPIFB4, PSTPIP2, ABCG8, PLEKHS1, ATP7B, ADGRV1, OLIG3, CRHR1, RORB, DLEC1,
SEMA3D, GALNT17, PARP9, CLVS1, TNFSF8, GRM3, RHOU, ANKRD29, CALB1, CBLN4, MAP3K15, SLC5A12, GRB14, GPR119, KCNK5, TRPC6, NTRK1, LAMA3, ADGRB3, NLGN3, SSC4D, NCALD, CSMD1, RGCC, LAMC2,
BMX, MYO7A, DGKI, IGSF11, ASTN1, TNFRSF13B, VSTM2A, EPHB1, JAKMIP3, P2RY4, NOX3, MAPK10, SYCP1, FYB2, PCSK1, SLC29A4

Gene list: PMC5728719-elife-28415-fig2-data1.xlsx-11 Front V 15 Front DE Up txt-Name
Study: PMC5728719
